Organism: Homo sapiens
Source: Harmonizome dataset GO Biological Process Annotations
Set type: biological process
Association: gene-biological process associations from curated gene annotations
Measurement: association by literature curation

Genes (19):
SOX9, MAGED1, AGT, SMO, NOG, GDNF, TGFB1, LGR4, SIX1, GREM1, WNT2B, PAX8, AGTR2, PAX2, HOXB7, SIX4, VEGFA, LHX1, SOX8

Gene set: positive regulation of branching involved in ureteric bud morphogenesis
Any process that increases the rate, frequency or extent of branching involved in ureteric bud morphogenesis, the process in which the branching structure of the ureteric bud is generated and organized. The ureteric bud is an epithelial tube that grows out from the metanephric duct. The bud elongates and branches to give rise to the ureter and kidney collecting tubules. (Gene Ontology, GO_0090190)
Link: http://amigo.geneontology.org/amigo/term/GO:0090190
